# response to host iron concentration

Organism: Candida albicans SC5314
Source: Gene Ontology annotations
Aspect: biological process
Evidence codes: IMP mutant phenotype

Any process that results in a change in state or activity of the symbiont or its cell (in terms of movement, secretion, enzyme production, gene expression, etc.) as a result of detecting iron concentration in its host organism. The host is defined as the larger of the organisms involved in a symbiotic interaction.

Genes annotated directly (2):
- HAP43 (Hap43p): acts upstream of or within, IMP PMID:37227051
- SSN3 (cyclin-dependent serine/threonine protein kinase): acts upstream of or within, IMP PMID:37227051

Identifier: GO:0075139
Synonyms: response of symbiont to host iron concentration
Parent terms: is a response to host
